# Neutropenia

Organism: Homo sapiens
Source: miEAA, MNDR precursor

microRNAs (550):
hsa-let-7a-1, hsa-let-7a-2, hsa-let-7a-3, hsa-let-7b, hsa-let-7c, hsa-let-7d, hsa-let-7e, hsa-let-7f-1, hsa-let-7f-2, hsa-let-7g, hsa-let-7i, hsa-mir-1-1, hsa-mir-1-2, hsa-mir-100, hsa-mir-101-1, hsa-mir-101-2, hsa-mir-103a-1, hsa-mir-103a-2, hsa-mir-103b-1, hsa-mir-103b-2, hsa-mir-105-1, hsa-mir-105-2, hsa-mir-106a, hsa-mir-106b, hsa-mir-107,
hsa-mir-10a, hsa-mir-10b, hsa-mir-1179, hsa-mir-1180, hsa-mir-1181, hsa-mir-1183, hsa-mir-1184-1, hsa-mir-1202, hsa-mir-1207, hsa-mir-122, hsa-mir-1224, hsa-mir-1227, hsa-mir-1228, hsa-mir-1229, hsa-mir-1231, hsa-mir-1233-1, hsa-mir-1233-2, hsa-mir-1234, hsa-mir-1236, hsa-mir-124-1, hsa-mir-124-2, hsa-mir-124-3, hsa-mir-1245a, hsa-mir-1245b, hsa-mir-1246,
hsa-mir-1247, hsa-mir-1249, hsa-mir-1256, hsa-mir-1258, hsa-mir-125a, hsa-mir-125b-1, hsa-mir-125b-2, hsa-mir-126, hsa-mir-1260a, hsa-mir-1266, hsa-mir-127, hsa-mir-1271, hsa-mir-1273c, hsa-mir-1275, hsa-mir-128-1, hsa-mir-128-2, hsa-mir-1285-1, hsa-mir-1285-2, hsa-mir-1286, hsa-mir-1287, hsa-mir-129-1, hsa-mir-129-2, hsa-mir-1290, hsa-mir-1293, hsa-mir-1296,
hsa-mir-1297, hsa-mir-1299, hsa-mir-1301, hsa-mir-1302-1, hsa-mir-1302-2, hsa-mir-1302-3, hsa-mir-1302-4, hsa-mir-1302-5, hsa-mir-1302-6, hsa-mir-1302-7, hsa-mir-1302-8, hsa-mir-1303, hsa-mir-1305, hsa-mir-130a, hsa-mir-130b, hsa-mir-132, hsa-mir-1322, hsa-mir-1323, hsa-mir-133a-1, hsa-mir-133a-2, hsa-mir-133b, hsa-mir-134, hsa-mir-135a-1, hsa-mir-135a-2, hsa-mir-135b,
hsa-mir-136, hsa-mir-138-1, hsa-mir-138-2, hsa-mir-139, hsa-mir-140, hsa-mir-141, hsa-mir-142, hsa-mir-143, hsa-mir-144, hsa-mir-145, hsa-mir-1469, hsa-mir-146a, hsa-mir-146b, hsa-mir-1471, hsa-mir-147a, hsa-mir-147b, hsa-mir-148a, hsa-mir-148b, hsa-mir-149, hsa-mir-150, hsa-mir-151a, hsa-mir-151b, hsa-mir-152, hsa-mir-153-1, hsa-mir-153-2,
hsa-mir-154, hsa-mir-155, hsa-mir-15a, hsa-mir-15b, hsa-mir-16-1, hsa-mir-16-2, hsa-mir-17, hsa-mir-181a-1, hsa-mir-181a-2, hsa-mir-181b-1, hsa-mir-181b-2, hsa-mir-181c, hsa-mir-181d, hsa-mir-182, hsa-mir-1827, hsa-mir-183, hsa-mir-184, hsa-mir-185, hsa-mir-186, hsa-mir-187, hsa-mir-188, hsa-mir-18a, hsa-mir-18b, hsa-mir-1909, hsa-mir-190a,
hsa-mir-190b, hsa-mir-191, hsa-mir-1915, hsa-mir-192, hsa-mir-193a, hsa-mir-193b, hsa-mir-194-1, hsa-mir-194-2, hsa-mir-195, hsa-mir-196a-1, hsa-mir-196a-2, hsa-mir-196b, hsa-mir-197, hsa-mir-1972-1, hsa-mir-198, hsa-mir-199a-1, hsa-mir-199a-2, hsa-mir-199b, hsa-mir-19a, hsa-mir-19b-1, hsa-mir-19b-2, hsa-mir-200a, hsa-mir-200b, hsa-mir-200c, hsa-mir-202,
hsa-mir-203a, hsa-mir-204, hsa-mir-205, hsa-mir-208a, hsa-mir-208b, hsa-mir-20a, hsa-mir-20b, hsa-mir-21, hsa-mir-210, hsa-mir-211, hsa-mir-2110, hsa-mir-212, hsa-mir-214, hsa-mir-215, hsa-mir-216a, hsa-mir-216b, hsa-mir-217, hsa-mir-218-1, hsa-mir-218-2, hsa-mir-22, hsa-mir-221, hsa-mir-222, hsa-mir-223, hsa-mir-224, hsa-mir-2355,
hsa-mir-23a, hsa-mir-23b, hsa-mir-24-1, hsa-mir-24-2, hsa-mir-25, hsa-mir-26a-1, hsa-mir-26a-2, hsa-mir-26b, hsa-mir-27a, hsa-mir-27b, hsa-mir-28, hsa-mir-2861, hsa-mir-296, hsa-mir-297, hsa-mir-298, hsa-mir-299, hsa-mir-29a, hsa-mir-29b-1, hsa-mir-29b-2, hsa-mir-29c, hsa-mir-300, hsa-mir-301a, hsa-mir-301b, hsa-mir-302a, hsa-mir-302b,
hsa-mir-302c, hsa-mir-302d, hsa-mir-302e, hsa-mir-302f, hsa-mir-30a, hsa-mir-30b, hsa-mir-30c-1, hsa-mir-30c-2, hsa-mir-30d, hsa-mir-30e, hsa-mir-31, hsa-mir-3130-1, hsa-mir-3130-2, hsa-mir-3148, hsa-mir-3151, hsa-mir-3163, hsa-mir-3179-1, hsa-mir-3179-2, hsa-mir-3179-3, hsa-mir-3186, hsa-mir-3196, hsa-mir-32, hsa-mir-320a, hsa-mir-320b-1, hsa-mir-320b-2,
hsa-mir-320c-1, hsa-mir-320c-2, hsa-mir-320d-1, hsa-mir-320d-2, hsa-mir-320e, hsa-mir-323a, hsa-mir-323b, hsa-mir-324, hsa-mir-325, hsa-mir-326, hsa-mir-328, hsa-mir-329-1, hsa-mir-329-2, hsa-mir-330, hsa-mir-331, hsa-mir-335, hsa-mir-337, hsa-mir-338, hsa-mir-339, hsa-mir-33a, hsa-mir-33b, hsa-mir-340, hsa-mir-342, hsa-mir-345, hsa-mir-346,
hsa-mir-34a, hsa-mir-34b, hsa-mir-34c, hsa-mir-361, hsa-mir-362, hsa-mir-363, hsa-mir-365a, hsa-mir-365b, hsa-mir-367, hsa-mir-369, hsa-mir-370, hsa-mir-371a, hsa-mir-372, hsa-mir-373, hsa-mir-374a, hsa-mir-374b, hsa-mir-375, hsa-mir-376a-1, hsa-mir-376a-2, hsa-mir-376b, hsa-mir-376c, hsa-mir-377, hsa-mir-378a, hsa-mir-378b, hsa-mir-378c,
hsa-mir-378d-1, hsa-mir-378d-2, hsa-mir-378e, hsa-mir-378f, hsa-mir-378g, hsa-mir-378h, hsa-mir-378i, hsa-mir-379, hsa-mir-381, hsa-mir-382, hsa-mir-383, hsa-mir-384, hsa-mir-3940, hsa-mir-409, hsa-mir-410, hsa-mir-411, hsa-mir-421, hsa-mir-422a, hsa-mir-423, hsa-mir-424, hsa-mir-425, hsa-mir-4257, hsa-mir-429, hsa-mir-4306, hsa-mir-431,
hsa-mir-432, hsa-mir-433, hsa-mir-448, hsa-mir-449a, hsa-mir-449b, hsa-mir-449c, hsa-mir-450a-1, hsa-mir-450a-2, hsa-mir-450b, hsa-mir-451a, hsa-mir-451b, hsa-mir-452, hsa-mir-454, hsa-mir-455, hsa-mir-483, hsa-mir-484, hsa-mir-485, hsa-mir-486-1, hsa-mir-487a, hsa-mir-487b, hsa-mir-488, hsa-mir-489, hsa-mir-490, hsa-mir-491, hsa-mir-492,
hsa-mir-493, hsa-mir-494, hsa-mir-495, hsa-mir-497, hsa-mir-498, hsa-mir-499a, hsa-mir-499b, hsa-mir-500a, hsa-mir-500b, hsa-mir-501, hsa-mir-502, hsa-mir-503, hsa-mir-504, hsa-mir-505, hsa-mir-506, hsa-mir-507, hsa-mir-508, hsa-mir-509-1, hsa-mir-509-2, hsa-mir-509-3, hsa-mir-510, hsa-mir-511, hsa-mir-512-1, hsa-mir-512-2, hsa-mir-513a-1,
hsa-mir-513a-2, hsa-mir-513b, hsa-mir-513c, hsa-mir-514a-1, hsa-mir-514a-2, hsa-mir-514a-3, hsa-mir-515-1, hsa-mir-515-2, hsa-mir-516a-1, hsa-mir-516a-2, hsa-mir-516b-1, hsa-mir-516b-2, hsa-mir-517a, hsa-mir-517c, hsa-mir-518a-1, hsa-mir-518a-2, hsa-mir-518b, hsa-mir-518c, hsa-mir-518e, hsa-mir-518f, hsa-mir-519a-1, hsa-mir-519a-2, hsa-mir-519b, hsa-mir-519c, hsa-mir-519d,
hsa-mir-519e, hsa-mir-520a, hsa-mir-520b, hsa-mir-520c, hsa-mir-520d, hsa-mir-520e, hsa-mir-520f, hsa-mir-520g, hsa-mir-520h, hsa-mir-521-1, hsa-mir-521-2, hsa-mir-522, hsa-mir-523, hsa-mir-524, hsa-mir-525, hsa-mir-526a-1, hsa-mir-526a-2, hsa-mir-526b, hsa-mir-527, hsa-mir-532, hsa-mir-539, hsa-mir-542, hsa-mir-544a, hsa-mir-544b, hsa-mir-545,
hsa-mir-548a-1, hsa-mir-548a-2, hsa-mir-548a-3, hsa-mir-548b, hsa-mir-548c, hsa-mir-548d-1, hsa-mir-548d-2, hsa-mir-550a-1, hsa-mir-550a-2, hsa-mir-550a-3, hsa-mir-550b-1, hsa-mir-550b-2, hsa-mir-551a, hsa-mir-552, hsa-mir-557, hsa-mir-561, hsa-mir-564, hsa-mir-567, hsa-mir-569, hsa-mir-570, hsa-mir-571, hsa-mir-572, hsa-mir-574, hsa-mir-575, hsa-mir-577,
hsa-mir-582, hsa-mir-583, hsa-mir-584, hsa-mir-589, hsa-mir-590, hsa-mir-591, hsa-mir-592, hsa-mir-593, hsa-mir-595, hsa-mir-596, hsa-mir-598, hsa-mir-599, hsa-mir-600, hsa-mir-601, hsa-mir-602, hsa-mir-603, hsa-mir-605, hsa-mir-608, hsa-mir-610, hsa-mir-611, hsa-mir-612, hsa-mir-614, hsa-mir-615, hsa-mir-616, hsa-mir-617,
hsa-mir-619, hsa-mir-621, hsa-mir-622, hsa-mir-624, hsa-mir-625, hsa-mir-627, hsa-mir-628, hsa-mir-629, hsa-mir-630, hsa-mir-632, hsa-mir-633, hsa-mir-635, hsa-mir-636, hsa-mir-637, hsa-mir-638, hsa-mir-640, hsa-mir-641, hsa-mir-642a, hsa-mir-642b, hsa-mir-646, hsa-mir-647, hsa-mir-648, hsa-mir-650, hsa-mir-652, hsa-mir-654,
hsa-mir-655, hsa-mir-657, hsa-mir-658, hsa-mir-659, hsa-mir-660, hsa-mir-661, hsa-mir-662, hsa-mir-663a, hsa-mir-663b, hsa-mir-664a, hsa-mir-668, hsa-mir-671, hsa-mir-675, hsa-mir-7-1, hsa-mir-7-2, hsa-mir-7-3, hsa-mir-708, hsa-mir-711, hsa-mir-718, hsa-mir-744, hsa-mir-758, hsa-mir-760, hsa-mir-765, hsa-mir-766, hsa-mir-767,
hsa-mir-769, hsa-mir-873, hsa-mir-874, hsa-mir-885, hsa-mir-9-1, hsa-mir-9-2, hsa-mir-9-3, hsa-mir-922, hsa-mir-92a-1, hsa-mir-92a-2, hsa-mir-92b, hsa-mir-93, hsa-mir-933, hsa-mir-935, hsa-mir-938, hsa-mir-941-1, hsa-mir-941-3, hsa-mir-941-4, hsa-mir-942, hsa-mir-944, hsa-mir-95, hsa-mir-96, hsa-mir-98, hsa-mir-99a, hsa-mir-99b
